Gene set: nfatc4
Organism: Homo sapiens
Source: Harmonizome dataset GeneRIF Biological Term Annotations
Set type: biological term
Association: gene-biological term associations from literature-supported statements describing functions of genes
Measurement: association by literature curation
nuclear factor of activated T-cells, cytoplasmic, calcineurin-dependent 4. This gene encodes a member of the nuclear factor of activated T cells (NFAT) protein family. The encoded protein is part of a DNA-binding transcription complex. This complex consists of at least two components: a preexisting cytosolic component that translocates to the nucleus upon T cell receptor stimulation and an inducible nuclear component. NFAT proteins are activated by the calmodulin-dependent phosphatase, calcineurin. The encoded protein plays a role in the inducible expression of cytokine genes in T cells, especially in the induction of interleukin-2 and interleukin-4. Alternative splicing results in multiple transcript variants. [provided by RefSeq, Jan 2014] (NCBI Entrez Gene Database, 4776)

Genes (4):
- GATA4 (GATA binding protein 4)
- NFATC3 (nuclear factor of activated T cells 3)
- NFATC4 (nuclear factor of activated T cells 4)
- PPP3R1 (protein phosphatase 3 regulatory subunit B, alpha)
